Structure: organism (part 5 of 16)
Species: Drosophila melanogaster
Database: Alliance of Genome Resources curated wild-type expression
Description: An individual member of the species Drosophila melanogaster.
Identifier: FBbt:00000001
Parent terms: is a multicellular structure
Child terms with annotated genes: tagma (6524); embryo (4362); larva (4989); prepupa (2); pupa (51); adult (6896); organ system (7126); male organism (1748); female organism (1141); midline (4)
Further genes annotated only to more specific terms: 4496

Genes expressed here, continued:
- Apc2: (embryonic cycle 4, RNA in situ) PMID:10526234; (pharate adult stage P15, northern) PMID:10526234; 58 more
- U3-55K: (embryonic cycle 6, RNA in situ); (embryonic cycle 7, RNA in situ); 12 more
- Set8: (embryonic stage 7, RNA in situ); (embryonic cycle 7, RNA in situ); 16 more
- CG16868 (uncharacterized protein): (embryonic stage 12, RNA in situ); (embryonic stage 9, RNA in situ); 16 more
- SH3PX1: (embryonic stage 5, RNA in situ); (embryonic cycle 8, RNA in situ); 11 more
- CG6195: (embryonic stage 8, RNA in situ); (embryonic stage 4, RNA in situ); 20 more
- uri: (pharate adult stage P14, western) PMID:18412953; (third instar larval stage L2, western) PMID:18412953; 43 more
- CG16865: (embryonic stage 12, RNA in situ); (embryonic stage 6, RNA in situ); 20 more
- Mov10: (embryonic stage 1, RNA in situ); (embryonic cycle 5, RNA in situ); 7 more
- Noa36: (embryonic stage 2, RNA in situ); (embryonic stage 9, RNA in situ); 14 more
- CG10527: (embryonic cycle 6, RNA in situ); (embryonic stage 1, RNA in situ); 7 more
- mir-274: (embryonic stage 5, RNA in situ) PMID:16330759; (embryonic stage 4, RNA in situ) PMID:16330759
- Dis3: (first instar larval stage, western) PMID:15704111; (third instar larval stage, western) PMID:15704111; 129 more
- PpD5: (P-stage, RT-PCR) PMID:20632030; (adult stage, RT-PCR) PMID:20632030
- FBXO11: (embryonic stage 14, RNA in situ); (embryonic stage 12, RNA in situ); 20 more
- Wdr37: (embryonic stage 5, RNA in situ); (embryonic cycle 3, RNA in situ); 10 more
- Grip128: (embryonic cycle 7, RNA in situ); (embryonic stage 12, RNA in situ); 20 more
- SmD3 (Small ribonucleoprotein particle protein SmD3): (second instar larval stage, RT-PCR) PMID:19073139; (first instar larval stage, RT-PCR) PMID:19073139; 1 more
- Syb: (embryonic stage 3, RNA in situ) PMID:8406010; (embryonic cycle 4, RNA in situ) PMID:8406010; 10 more
- UK114: (embryonic stage 2, RNA in situ); (embryonic cycle 4, RNA in situ); 7 more
- chm: (embryonic stage 11, RNA in situ); (embryonic stage 2, RNA in situ); 20 more
- msl-1: (embryonic cycle 5, RNA in situ); (embryonic stage 5, RNA in situ); 16 more
- hoe1: (embryonic stage 2, RNA in situ); (embryonic stage 1, RNA in situ); 7 more
- wol: (embryonic cycle 4, RNA in situ); (embryonic stage 7, RNA in situ); 16 more
- Spase25: (embryonic stage 5, RNA in situ); (embryonic stage 6, RNA in situ); 16 more
- mip130: (pupal stage P7, western) PMID:15256498; (early third instar larval stage, western) PMID:15256498; 53 more
- Pura: (embryonic cycle 3, RNA in situ); (embryonic cycle 7, RNA in situ); 7 more
- MED24: (prepupal stage, northern) PMID:20063412; (embryonic cycle 3, RNA in situ); 31 more
- Tif-IA: (embryonic cycle 8, RNA in situ); (embryonic cycle 3, RNA in situ); 14 more
- pcs: (embryonic stage 4, RNA in situ); (embryonic stage 9, RNA in situ); 20 more
- hth: (embryonic stage 8, RNA in situ); (embryonic stage 7, RNA in situ) PMID:9346235; 4 more
- CG10553: (embryonic stage 6, transcript expression) PMID:28860209; (embryonic stage 6, RNA in situ) PMID:28860209
- Usp7: (embryonic stage 15, RNA in situ); (embryonic stage 4, RNA in situ); 20 more
- CG4041 (uncharacterized protein): (embryonic stage 12, RNA in situ); (embryonic stage 13, RNA in situ); 20 more
- CG43739: (embryonic stage 3, RNA in situ); (embryonic cycle 6, RNA in situ); 10 more
- lbl: (embryonic stage 4, RNA in situ); (embryonic cycle 6, RNA in situ); 10 more
- CG11597: (P-stage, RT-PCR) PMID:20632030; (pharate adult stage P9, RT-PCR) PMID:20632030; 41 more
- Gabat: (embryonic stage 6, RNA in situ); (embryonic cycle 6, RNA in situ); 16 more
- CG3407: (embryonic stage 14, RNA in situ); (embryonic stage 15, RNA in situ); 20 more
- Opa1: (embryonic stage 11, RNA in situ); (embryonic cycle 8, RNA in situ); 20 more
- Ddx1: (larval stage, northern); (embryonic stage 5, RNA in situ); 44 more
- Sirt2: (embryonic stage 7, RNA in situ); (embryonic stage 3, RNA in situ); 13 more
- mir-9a: (prepupal stage P4, northern) PMID:12919683; (pupal stage P5(ii), northern) PMID:12919683; 63 more
- lds: (embryonic cycle 5, RNA in situ); (embryonic stage 2, RNA in situ); 7 more
- sesB: (embryonic stage 15, RNA in situ); (embryonic stage 1, RNA in situ); 27 more
- CG8229: (embryonic stage 13, RNA in situ); (embryonic stage 12, RNA in situ); 20 more
- CG42507: (embryonic stage 15, RNA in situ); (embryonic cycle 3, RNA in situ); 20 more
- shi: (embryonic stage 5, RNA in situ) PMID:1478960
- Hsp70Bb: (embryonic stage, in situ reporter) PMID:16260610; (adult stage, in situ reporter) PMID:6418386; 1 more
- CG9386: (embryonic cycle 3, RNA in situ); (embryonic cycle 6, RNA in situ); 7 more
- Zfrp8: (embryonic stage 9, RNA in situ); (embryonic cycle 8, RNA in situ); 16 more
- O-fut1: (embryonic stage 2, transcript expression) PMID:12526814; (embryonic stage 10, transcript expression) PMID:12526814; 48 more
- beta-Man: (embryonic cycle 7, RNA in situ); (embryonic stage 3, RNA in situ); 7 more
- mRpS5: (embryonic cycle 8, RNA in situ); (embryonic stage 5, RNA in situ); 12 more
- bou (boudin): (embryonic stage 4, RNA in situ); (embryonic stage 12, RNA in situ); 7 more
- CG7747: (embryonic cycle 5, RNA in situ); (embryonic stage 4, RNA in situ); 10 more
- Zaf1: (embryonic stage 3, RNA in situ); (embryonic stage 2, RNA in situ); 20 more
- Asph: (embryonic stage 10, RNA in situ); (embryonic stage 7, RNA in situ); 20 more
- Ndf: (embryonic stage 10, RNA in situ); (embryonic stage 8, RNA in situ); 20 more
- dikar: (embryonic cycle 8, RNA in situ); (embryonic stage 4, RNA in situ); 16 more
- RpL13A: (embryonic cycle 8, RNA in situ); (embryonic stage 5, RNA in situ); 20 more
- CG15772: (embryonic cycle 5, RNA in situ); (embryonic cycle 3, RNA in situ); 7 more
- CG5359: (embryonic stage 9, RNA in situ); (embryonic stage 8, RNA in situ); 14 more
- Usp39: (embryonic stage 7, RNA in situ); (embryonic cycle 7, RNA in situ); 12 more
- CG11474: (embryonic cycle 5, RNA in situ); (embryonic cycle 8, RNA in situ); 7 more
- orb: (embryonic stage 4, RNA in situ) PMID:1638994; (embryonic stage 6, RNA in situ) PMID:1638994; 1 more
- CG6178: (embryonic stage 4, RNA in situ); (embryonic stage 3, RNA in situ); 10 more
- Hcf: (pharate adult stage P15(i), immunohistochemistry) PMID:22174740; (embryonic stage 16, RNA in situ); 63 more
- CG10993 (uncharacterized protein): (embryonic cycle 4, RNA in situ); (embryonic cycle 5, RNA in situ); 7 more
- CG30291: (embryonic stage 6, RNA in situ); (embryonic stage 15, RNA in situ); 16 more
- CG17776: (embryonic stage 6, RNA in situ); (embryonic stage 13, RNA in situ); 20 more
- Spt-I: (embryonic stage 1, RNA in situ); (embryonic cycle 7, RNA in situ); 10 more
- Dp: (embryonic cycle 5, RNA in situ); (embryonic stage 13, RNA in situ); 21 more
- cpx: (third instar larval stage, RT-PCR) PMID:23159779; (adult stage, RT-PCR) PMID:23159779
- Vha44: (embryonic cycle 4, RNA in situ); (embryonic cycle 3, RNA in situ); 7 more
- ort: (pharate adult stage P11, RT-PCR) PMID:11753412; (pharate adult stage P12(ii), RT-PCR) PMID:11753412; 20 more
- Deaf1: (embryonic stage 2, RNA in situ) PMID:8617243; (embryonic cycle 8, RNA in situ); 61 more
- IleRS: (embryonic stage 3, RNA in situ); (embryonic cycle 6, RNA in situ); 21 more
- CG17249: (embryonic stage 4, RNA in situ); (embryonic stage 2, RNA in situ); 14 more
- mei-38 (meiotic 38): (embryonic cycle 3, RNA in situ); (embryonic stage 1, RNA in situ); 16 more
- Cyp4e1: (embryonic stage 1, RNA in situ) PMID:19289821; (embryonic stage 2, RNA in situ) PMID:19289821
- CG18659: (embryonic cycle 3, RNA in situ); (embryonic cycle 6, RNA in situ); 10 more
- CG11674: (embryonic stage 3, RNA in situ); (embryonic stage 6, RNA in situ); 10 more
- CG7332: (embryonic stage 10, RNA in situ); (embryonic cycle 8, RNA in situ); 20 more
- eIF4E1: (embryonic stage 13, RNA in situ); (embryonic stage 10, RNA in situ); 24 more
- 5-HT2A: (embryonic stage 8, RNA in situ) PMID:19679121; (embryonic stage 5, RNA in situ) PMID:19679121; 3 more
- didum: (embryonic cycle 3, northern) PMID:9536440; (embryonic cycle 8, northern) PMID:9536440; 12 more
- Rcc1: (embryonic stage 5, RNA in situ); (embryonic stage 10, RNA in situ); 41 more
- CG42674: (embryonic stage 1, RNA in situ); (embryonic stage 2, RNA in situ); 7 more
- ey (eyeless): (embryonic stage 12, RNA in situ); (embryonic stage 16, RNA in situ); 6 more
- Stat92E: (embryonic cycle 4, RNA in situ); (extended germ band stage, RNA in situ) PMID:8608596; 42 more
- CG7800: (embryonic cycle 4, RNA in situ); (embryonic stage 1, RNA in situ); 7 more
- Ns4: (embryonic cycle 5, RNA in situ); (embryonic stage 2, RNA in situ); 10 more
- Pi3K68D (Phosphatidylinositol 3-kinase 68D): (embryonic stage 5, RNA in situ); (embryonic cycle 3, RNA in situ); 14 more
- CG17163: (embryonic cycle 6, RNA in situ); (embryonic stage 3, RNA in situ); 10 more
- shv: (embryonic stage 13, RNA in situ); (embryonic stage 16, RNA in situ); 20 more
- CG13551 (uncharacterized protein): (embryonic stage 2, RNA in situ); (embryonic stage 3, RNA in situ); 16 more
- Usp5: (larval stage, immunohistochemistry) PMID:25152394; (embryonic stage 4, RNA in situ); 17 more
- Vrp1: (embryonic cycle 5, RNA in situ); (embryonic cycle 8, RNA in situ); 10 more
- Gprk1: (adult stage, western) PMID:1662381
- LTV1: (embryonic stage 13, RNA in situ); (embryonic cycle 3, RNA in situ); 20 more
- Naa20A: (embryonic stage 16, RNA in situ); (embryonic stage 2, RNA in situ); 20 more
- Lectin-galC1: (prepupal stage P4(i), northern) PMID:16475980; (pharate adult stage P8, northern) PMID:16475980; 31 more
- orb2: (embryonic stage 4, western) PMID:21900268; (embryonic cycle 9, western) PMID:21900268; 45 more
- CG5561: (embryonic cycle 6, RNA in situ); (embryonic cycle 8, RNA in situ); 10 more
- Lac: (embryonic stage 5, RNA in situ); (embryonic cycle 4, RNA in situ); 10 more
- ZnT77C: (embryonic cycle 7, RNA in situ); (embryonic cycle 4, RNA in situ); 7 more
- Gasz: (embryonic cycle 7, RNA in situ); (embryonic stage 6, RNA in situ); 10 more
- CG6429: (embryonic cycle 6, RNA in situ); (embryonic stage 6, RNA in situ); 10 more
- CG4313: (embryonic cycle 8, RNA in situ); (embryonic stage 1, RNA in situ); 7 more
- Srp14: (embryonic cycle 6, RNA in situ); (embryonic stage 11, RNA in situ); 20 more
- FeCH: (embryonic cycle 8, RNA in situ); (embryonic cycle 5, RNA in situ); 7 more
- Ifrd1: (embryonic stage 5, RNA in situ); (embryonic stage 4, RNA in situ); 1 more
- Dref: (embryonic stage 8, immunohistochemistry) PMID:10591997; (gastrula stage, immunohistochemistry) PMID:10591997; 36 more
- salr: (embryonic stage 2, RNA in situ); (embryonic cycle 7, RNA in situ); 10 more
- RpL4: (embryonic stage 7, RNA in situ); (embryonic stage 3, RNA in situ); 20 more
- CG11710: (embryonic cycle 4, RNA in situ); (embryonic stage 8, RNA in situ); 14 more
- CG5823 (uncharacterized protein): (embryonic stage 16, RNA in situ); (embryonic stage 8, RNA in situ); 20 more
- CG13625: (embryonic stage 4, RNA in situ); (embryonic stage 15, RNA in situ); 20 more
- tgo: (embryonic stage 1, RNA in situ) PMID:9374395; (embryonic cycle 3, RNA in situ); 31 more
- Tom20: (embryonic stage 9, RNA in situ); (embryonic stage 1, RNA in situ); 17 more
- Ubc4: (embryonic cycle 7, RNA in situ); (embryonic stage 5, RNA in situ); 10 more
- Hel25E: (embryonic stage 14, RNA in situ); (embryonic stage 8, RNA in situ); 20 more
- CG5033: (embryonic stage 11, RNA in situ); (embryonic stage 14, RNA in situ); 18 more
- CG7829: (embryonic cycle 7, RNA in situ); (embryonic cycle 3, RNA in situ); 10 more
- Rel: (embryonic stage 1, RNA in situ); (embryonic stage 1, northern) PMID:8816802; 31 more
- Ak2: (embryonic stage 6, RNA in situ); (embryonic cycle 7, RNA in situ); 20 more
- CG5180: (embryonic stage 16, RNA in situ); (embryonic cycle 8, RNA in situ); 20 more
- CG5339: (embryonic stage 3, RNA in situ); (embryonic cycle 6, RNA in situ); 10 more
- Cpr49Ac: (embryonic stage 6, RNA in situ); (embryonic stage 4, RNA in situ); 1 more
- Serinc: (embryonic stage 11, RNA in situ); (embryonic stage 6, RNA in situ); 20 more
- Dbp80: (embryonic cycle 8, RNA in situ); (embryonic stage 9, RNA in situ); 18 more
- slmo: (pharate adult stage P11(i), western) PMID:14673704; (pupal stage P5(ii), western) PMID:14673704; 43 more
- CG42399: (embryonic cycle 6, RNA in situ); (embryonic cycle 4, RNA in situ); 10 more
- Unc50: (embryonic stage 6, RNA in situ); (embryonic cycle 5, RNA in situ); 16 more
- Ctps: (embryonic stage 5, RNA in situ); (embryonic cycle 4, RNA in situ); 14 more
- CG11825 (uncharacterized protein): (embryonic stage 6, RNA in situ); (embryonic cycle 5, RNA in situ); 10 more
- amrt: (embryonic cycle 3, RNA in situ); (embryonic cycle 4, RNA in situ); 7 more
- CG6051: (embryonic cycle 8, RNA in situ); (embryonic stage 16, RNA in situ); 20 more
- CG2246: (embryonic cycle 4, RNA in situ); (embryonic cycle 7, RNA in situ); 20 more
- Cul6: (embryonic cycle 3, RNA in situ); (embryonic cycle 8, RNA in situ); 7 more
- park: (embryonic stage 4, RNA in situ); (embryonic cycle 3, RNA in situ); 10 more
- vap: (embryonic cycle 5, RNA in situ); (embryonic stage 12, RNA in situ); 23 more
- Nelf-E: (embryonic stage 11, RNA in situ); (embryonic stage 4, RNA in situ); 20 more
- CG9636: (embryonic stage 10, RNA in situ); (embryonic cycle 5, RNA in situ); 14 more
- sd: (embryonic stage 16, RNA in situ); (embryonic stage 15, RNA in situ); 21 more
- CG5888: (embryonic stage 6, RNA in situ); (embryonic stage 4, RNA in situ); 7 more
- Trm1 (tRNA methyltransferase 1): (embryonic cycle 3, RNA in situ); (embryonic cycle 4, RNA in situ); 7 more
- CG15628: (embryonic cycle 4, RNA in situ); (embryonic cycle 8, RNA in situ); 7 more
- CCT2: (embryonic cycle 5, RNA in situ); (embryonic cycle 4, RNA in situ); 20 more
- CG17221: (embryonic cycle 5, RNA in situ); (embryonic cycle 6, RNA in situ); 10 more
- Sec61alpha: (embryonic cycle 5, RNA in situ); (embryonic cycle 4, RNA in situ); 14 more
- Atu: (embryonic stage 7, RNA in situ); (embryonic stage 1, RNA in situ); 14 more
- bsf: (blastoderm stage, immunohistochemistry) PMID:17456005
- RpS6: (embryonic stage 8, RNA in situ); (embryonic cycle 5, RNA in situ); 20 more
- bel: (embryonic cycle 8, RNA in situ); (embryonic stage 15, RNA in situ); 20 more
- CG3939: (embryonic cycle 4, RNA in situ); (embryonic cycle 6, RNA in situ); 10 more
- Start1: (embryonic stage 3, RNA in situ) PMID:14745013; (embryonic stage 6, RNA in situ); 27 more
- Lint-1 (l(3)mbt interacting protein 1): (embryonic stage 5, RNA in situ); (embryonic stage 4, RNA in situ); 10 more
- CG33695: (embryonic stage 9, RNA in situ); (embryonic cycle 7, RNA in situ); 14 more
- CG17726: (embryonic stage 3, RNA in situ); (embryonic cycle 8, RNA in situ); 10 more
- zip: (embryonic stage 5, RNA in situ); (embryonic cycle 4, RNA in situ); 10 more
- borr: (embryonic stage 10, RNA in situ); (pupal stage P5(ii), RT-PCR) PMID:18268101; 59 more
- Cndp2: (embryonic cycle 3, RNA in situ); (embryonic stage 10, RNA in situ); 17 more
- bsd: (embryonic stage 2, RNA in situ); (embryonic cycle 3, RNA in situ); 12 more
- CG34310: (embryonic cycle 5, RNA in situ); (embryonic cycle 8, RNA in situ); 10 more
- MESR4: (embryonic stage 11, RNA in situ); (embryonic stage 4, RNA in situ); 20 more
- GstD8 (Glutathione S transferase D8): (embryonic stage 3, RNA in situ); (embryonic cycle 7, RNA in situ); 7 more
- hppy: (embryonic stage 2, RNA in situ); (embryonic cycle 4, RNA in situ); 7 more
- prt: (embryonic stage 17, RT-PCR) PMID:22017990; (pupal stage, RT-PCR) PMID:22017990; 4 more
- Muc12Ea: (adult stage, RT-PCR) PMID:18725942; (larval stage, RT-PCR) PMID:18725942; 1 more
- CG5961: (embryonic cycle 8, RNA in situ); (embryonic cycle 5, RNA in situ); 7 more
- mkg-p (monkey king protein): (embryonic stage 4, RNA in situ); (embryonic stage 8, RNA in situ); 16 more
- CG14427: (embryonic stage 4, RNA in situ); (embryonic stage 6, RNA in situ); 1 more
- Agpat4: (embryonic cycle 3, RNA in situ); (embryonic stage 2, RNA in situ); 7 more
- Gmppb: (embryonic stage 15, RNA in situ); (embryonic stage 3, RNA in situ); 17 more
- Cyp4ad1: (embryonic stage 2, RNA in situ) PMID:19289821; (embryonic stage 1, RNA in situ) PMID:19289821
- mago: (embryonic cycle 7, northern) PMID:8026338; (early extended germ band stage, northern) PMID:8026338; 43 more
- CG16743: (embryonic cycle 5, RNA in situ); (embryonic cycle 6, RNA in situ); 7 more
- mRpL40: (embryonic stage 13, RNA in situ); (embryonic cycle 5, RNA in situ); 13 more
- CG2218: (embryonic stage, RNA in situ) PMID:15304339
- spen: (embryonic stage 3, immunohistochemistry) PMID:10556062; (embryonic stage 9, immunohistochemistry) PMID:10556062; 42 more
- Adf1 (Adh transcription factor 1): (embryonic stage 6, RNA in situ); (embryonic stage 13, immunohistochemistry) PMID:1731341; 30 more
- DNAlig1 (DNA ligase 1): (embryonic cycle 9, protein function) PMID:3104089; (embryonic stage 4, protein function) PMID:3104089; 14 more
- Polr1B: (embryonic cycle 7, RNA in situ); (embryonic stage 15, RNA in situ); 20 more
- Tmx3: (embryonic cycle 4, RNA in situ); (embryonic stage 2, RNA in situ); 10 more
- RpS21: (embryonic stage 3, RNA in situ); (embryonic stage 6, RNA in situ); 20 more
- CG16896: (embryonic cycle 7, RNA in situ); (embryonic stage 4, RNA in situ); 16 more
- Rh4: (pharate adult stage, northern)
- CG7148: (embryonic cycle 4, RNA in situ); (embryonic cycle 6, RNA in situ); 7 more
- CG8841 (uncharacterized protein): (embryonic stage 2, RNA in situ); (embryonic cycle 4, RNA in situ); 10 more
- Dok: (embryonic stage 12, RNA in situ); (embryonic cycle 8, RNA in situ); 34 more
- Ugt302C1: (embryonic stage 3, RNA in situ); (embryonic cycle 3, RNA in situ); 10 more
- ph-d (polyhomeotic distal): (embryonic stage, RNA in situ) PMID:28305949; (blastoderm stage, RNA in situ) PMID:28305949; 1 more
- CG15747: (embryonic cycle 7, RNA in situ); (embryonic stage 1, RNA in situ); 10 more
- CG17883: (embryonic cycle 8, RNA in situ); (embryonic stage 1, RNA in situ); 7 more
- pnt (pointed): (pharate adult stage P10, northern) PMID:1577186; (embryonic stage 9, RNA in situ); 68 more
- Taldo: (embryonic cycle 6, RNA in situ) PMID:12459274; (pupal stage P7, western) PMID:12459274; 124 more
- CG18278: (embryonic cycle 4, RNA in situ); (embryonic stage 2, RNA in situ); 10 more
- Act87E: (embryonic cycle 4, RNA in situ); (embryonic cycle 8, RNA in situ); 20 more
- CG11085: (embryonic stage 16, RNA in situ); (embryonic cycle 5, RNA in situ); 20 more
- Dlip2: (embryonic stage 5, RNA in situ); (embryonic cycle 7, RNA in situ); 10 more
- Brr2: (embryonic stage 4, RNA in situ); (embryonic stage 11, RNA in situ); 20 more
- CG45071: (embryonic cycle 6, RNA in situ); (embryonic stage 2, RNA in situ); 7 more
- Cals: (embryonic stage 15, RNA in situ); (embryonic stage 13, RNA in situ); 8 more
- Sply (Sphingosine-1-phosphate lyase): (embryonic cycle 4, RNA in situ); (embryonic stage 4, RNA in situ) PMID:15304339; 10 more
- Icmt: (embryonic cycle 6, RNA in situ); (embryonic stage 5, RNA in situ); 10 more
- Dbp73D (Dead box protein 73D): (embryonic cycle 6, RNA in situ); (embryonic cycle 8, RNA in situ); 10 more
- Polr1E: (embryonic stage 1, RNA in situ); (embryonic cycle 6, RNA in situ); 12 more
- Mcm5: (embryonic stage 6, RNA in situ); (embryonic stage 2, RNA in situ); 16 more
- CG15093: (embryonic cycle 4, RNA in situ); (embryonic stage 3, RNA in situ); 10 more
- Dyb: (embryonic stage 4, RNA in situ) PMID:15161095
- Pisd: (embryonic cycle 6, RNA in situ); (embryonic cycle 8, RNA in situ); 7 more
- CG8031: (embryonic stage 2, RNA in situ); (embryonic stage 15, RNA in situ); 15 more
- mats: (prepupal stage P4, RT-PCR) PMID:18472003; (embryonic stage 5, RNA in situ); 63 more
- Rab32: (embryonic stage 2, RNA in situ); (embryonic cycle 7, RNA in situ); 10 more
- Src42A: (embryonic stage 16, RNA in situ); (embryonic stage 9, RNA in situ); 33 more
- Nt5b: (embryonic stage 1, RNA in situ); (embryonic cycle 6, RNA in situ); 14 more
- CG9166: (embryonic stage 15, RNA in situ); (embryonic stage 16, RNA in situ); 20 more
- Marc (Mitochondrial amidoxime reducing component): (embryonic stage 3, RNA in situ); (embryonic stage 1, RNA in situ); 7 more
- Reg-19: (embryonic stage 17, northern) PMID:8749395
- Cht11: (embryonic stage 2, RNA in situ); (embryonic cycle 4, RNA in situ); 10 more
- sdt: (embryonic cycle 4, RNA in situ); (embryonic cycle 3, RNA in situ); 20 more
- Su(var)2-10: (embryonic stage 7, RNA in situ); (embryonic stage 10, RNA in situ); 18 more
- cyc: (embryonic cycle 6, RNA in situ); (adult stage, RT-PCR) PMID:22217096; 8 more
- lola: (embryonic cycle 7, western) PMID:12538650; (embryonic stage 2, western) PMID:12538650; 79 more
- Orp8: (embryonic cycle 5, RNA in situ); (embryonic stage 3, RNA in situ); 10 more
- CG7611: (embryonic cycle 8, RNA in situ); (embryonic stage 11, RNA in situ); 20 more
- CG18508: (embryonic stage 6, RNA in situ); (embryonic stage 9, RNA in situ); 16 more
- rau (rau): (embryonic cycle 4, RNA in situ); (embryonic stage 2, RNA in situ); 7 more
- Cyp310a1: (embryonic cycle 8, RNA in situ); (embryonic stage 2, RNA in situ); 7 more
- Atg16: (embryonic stage 3, RNA in situ); (embryonic cycle 3, RNA in situ); 7 more
- CG5715: (embryonic cycle 3, RNA in situ); (embryonic stage 6, RNA in situ); 10 more
- Polr3I: (embryonic stage 7, RNA in situ); (embryonic cycle 5, RNA in situ); 14 more
- Mapmodulin: (embryonic stage 9, RNA in situ); (embryonic stage 16, RNA in situ); 20 more
- CG32500: (embryonic stage 13, RNA in situ); (embryonic stage 15, RNA in situ); 17 more
- mtd: (embryonic stage 4, RNA in situ); (embryonic stage 3, RNA in situ); 10 more
- CG4951: (embryonic cycle 5, RNA in situ); (embryonic stage 1, RNA in situ); 12 more
- Naxd: (embryonic stage 3, RNA in situ); (embryonic stage 8, RNA in situ); 12 more
- NLaz: (pharate adult stage P12, northern) PMID:10949044; (pharate adult stage P13, northern) PMID:10949044; 24 more
- Rab9 (Rab9): (embryonic stage 2, RNA in situ); (embryonic stage 6, RNA in situ); 10 more
- Prx3: (third instar larval stage, northern) PMID:11677042; (pupal stage, northern) PMID:11677042; 3 more
- CG17544 (uncharacterized protein): (embryonic cycle 7, RNA in situ); (embryonic cycle 6, RNA in situ); 10 more
- CG11808: (embryonic stage 4, RNA in situ); (embryonic cycle 4, RNA in situ); 12 more
- Taz: (embryonic cycle 7, RNA in situ); (embryonic stage 11, RNA in situ); 9 more
- grau: (embryonic cycle 5, RNA in situ); (embryonic stage 9, RNA in situ); 14 more
- hid: (embryonic stage 5, RNA in situ); (embryonic stage 6, RNA in situ); 3 more
- mir-125: (adult stage, northern) PMID:27508495; (prepupal stage, northern) PMID:12812783; 2 more
- app: (embryonic cycle 8, RNA in situ) PMID:18719403; (embryonic stage 3, RNA in situ) PMID:18719403; 10 more
- p24-1: (embryonic stage 12, RNA in situ); (embryonic stage 5, RNA in situ); 20 more
- Nhe2: (embryonic stage 5, RNA in situ); (embryonic stage 6, RNA in situ); 1 more
- CG17781: (embryonic cycle 8, RNA in situ); (embryonic stage 4, RNA in situ); 18 more
- Mob3: (embryonic stage 3, RNA in situ); (embryonic stage 1, RNA in situ); 8 more
- tyf: (embryonic stage 2, RNA in situ); (embryonic stage 16, RNA in situ) PMID:21896737; 21 more
- Mal-A5: (embryonic cycle 6, RNA in situ); (embryonic stage 3, RNA in situ); 10 more
- Ssdp: (embryonic cycle 6, RNA in situ); (embryonic cycle 3, RNA in situ); 20 more
- Ssl1: (embryonic stage 12, RNA in situ); (embryonic stage 13, RNA in situ); 20 more
- frj: (embryonic stage 5, RNA in situ); (embryonic cycle 3, RNA in situ); 16 more
- CG4080: (embryonic stage 6, RNA in situ); (embryonic stage 8, RNA in situ); 12 more
- idc: (embryonic stage 9, RNA in situ); (embryonic stage 12, RNA in situ); 20 more
- lawc: (embryonic cycle 5, RNA in situ); (pharate adult stage P14, RT-PCR) PMID:18536996; 55 more
- CG30403: (embryonic cycle 3, RNA in situ); (embryonic cycle 5, RNA in situ); 7 more
- CG2608: (embryonic cycle 8, RNA in situ); (embryonic stage 2, RNA in situ); 10 more
- CG11523: (embryonic cycle 4, RNA in situ); (embryonic stage 2, RNA in situ); 10 more
- caly (calypso): (embryonic stage 10, RNA in situ); (embryonic stage 6, RNA in situ); 16 more
- Gsc: (embryonic cycle 8, RNA in situ); (embryonic cycle 3, RNA in situ); 7 more
- RpL29: (embryonic stage 15, RNA in situ); (embryonic stage 14, RNA in situ); 20 more
- lncRNA:yar: (embryonic stage 14, RNA in situ) PMID:21775470; (embryonic stage 14, northern) PMID:18704163; 16 more
- Pld: (embryonic cycle 7, RNA in situ); (embryonic cycle 5, RNA in situ); 7 more
- CG6126: (embryonic cycle 6, RNA in situ); (embryonic cycle 7, RNA in situ); 7 more
- EndoU: (embryonic cycle 7, RNA in situ); (embryonic stage 2, RNA in situ); 10 more
- l(2)37Cb: (embryonic stage 15, RNA in situ); (embryonic stage 14, RNA in situ); 20 more
- Pgant9: (embryonic stage 14, RNA in situ) PMID:16251381; (embryonic cycle 5, RNA in situ) PMID:16251381; 14 more
- RpL6: (embryonic stage 10, RNA in situ); (embryonic cycle 7, RNA in situ); 20 more
- LysRS: (embryonic stage 6, RNA in situ); (embryonic stage 3, RNA in situ); 11 more
- Mal-B2: (embryonic stage 8, RNA in situ); (embryonic stage 7, RNA in situ); 14 more
- CG1789: (embryonic cycle 4, RNA in situ); (embryonic cycle 3, RNA in situ); 7 more
- CG10949 (uncharacterized protein): (embryonic stage 12, RNA in situ); (embryonic stage 10, RNA in situ); 16 more
- wg: (embryonic stage 9, in situ reporter) PMID:9502727; (embryonic stage 6, immunohistochemistry) PMID:12360288; 39 more
- bgm: (embryonic stage 2, RNA in situ); (embryonic cycle 5, RNA in situ); 10 more
- l(2)k01209: (embryonic stage 9, RNA in situ); (embryonic stage 1, RNA in situ); 12 more
- put: (embryonic cycle 7, RNA in situ); (embryonic cycle 3, northern) PMID:8415726; 32 more
- nanos: (embryonic cycle 3, RNA in situ) PMID:10545238; (embryonic cycle 12, in situ reporter) PMID:10628987; 34 more
- sotv: (embryonic stage 5, RNA in situ); (embryonic cycle 4, RNA in situ); 10 more
- CG4612: (embryonic stage 2, RNA in situ); (embryonic stage 3, RNA in situ); 7 more
- Cyp6v1: (embryonic stage 1, RNA in situ) PMID:19289821; (embryonic stage 2, RNA in situ) PMID:19289821
- RpL34b: (embryonic cycle 3, RNA in situ); (embryonic stage 1, RNA in situ); 20 more
- CG31381 (uncharacterized protein): (embryonic cycle 8, RNA in situ); (embryonic cycle 7, RNA in situ); 7 more
- AP-1mu: (embryonic stage 2, RNA in situ); (embryonic cycle 4, RNA in situ); 14 more
- CG8668: (embryonic stage 2, RNA in situ); (embryonic stage 3, RNA in situ); 7 more
- scramb1: (embryonic cycle 8, RNA in situ); (embryonic cycle 4, RNA in situ); 7 more
- Nup93-1: (embryonic stage 14, RNA in situ); (embryonic stage 7, RNA in situ); 20 more
- CG6937: (embryonic stage 1, RNA in situ); (embryonic stage 8, RNA in situ); 20 more
- ACXB: (third instar larval stage, northern) PMID:11180822
- mub (mushroom-body expressed): (embryonic stage 14, RNA in situ) PMID:21896737; (embryonic stage 1, RNA in situ); 18 more
- CG32767: (embryonic cycle 6, RNA in situ); (embryonic cycle 3, RNA in situ); 10 more
- Mur2B (Mucin related 2B): (adult stage, RT-PCR) PMID:18725942; (first instar larval stage, RT-PCR) PMID:18725942; 2 more
- Su(z)12: (embryonic stage 7, RNA in situ); (embryonic stage 8, RNA in situ); 20 more
- alpha-Spec: (embryonic stage 13, RNA in situ); (embryonic cycle 6, RNA in situ); 20 more
- Pomp: (embryonic cycle 6, RNA in situ); (embryonic stage 1, RNA in situ); 10 more
- CG31908: (embryonic cycle 7, RNA in situ); (embryonic cycle 6, RNA in situ); 16 more
- CG2812: (embryonic stage 16, RNA in situ); (embryonic stage 14, RNA in situ); 6 more
- BubR1: (embryonic cycle 3, RNA in situ); (embryonic stage 7, RNA in situ); 14 more
- CG8301: (embryonic stage 4, RNA in situ); (embryonic stage 6, RNA in situ); 12 more
- RpS18: (embryonic cycle 7, RNA in situ); (embryonic stage 13, RNA in situ); 20 more
- CG18596: (embryonic cycle 6, RNA in situ); (embryonic stage 8, RNA in situ); 16 more
- CG4752: (embryonic cycle 6, RNA in situ); (embryonic stage 5, RNA in situ); 10 more
- CG13016: (embryonic stage 2, RNA in situ); (embryonic cycle 8, RNA in situ); 16 more
- CG9399: (embryonic stage 5, RNA in situ); (embryonic cycle 8, RNA in situ); 10 more
- Taf1: (embryonic cycle 8, RNA in situ); (embryonic cycle 3, RNA in situ); 20 more
- rl: (embryonic stage 16, RNA in situ); (embryonic stage 3, RNA in situ) PMID:14960492; 23 more
- sip1: (embryonic cycle 6, RNA in situ); (embryonic stage 3, RNA in situ); 7 more
- ND-B16.6: (embryonic cycle 8, RNA in situ); (embryonic stage 12, RNA in situ); 20 more
- slpr: (embryonic stage 2, RT-PCR) PMID:12676357; (embryonic cycle 4, RT-PCR) PMID:12676357; 13 more
- Rab6: (embryonic stage 11, RNA in situ); (embryonic stage 1, RNA in situ); 9 more
- mRpL17: (embryonic cycle 7, RNA in situ); (embryonic cycle 3, RNA in situ); 14 more
- CG11247 (uncharacterized protein): (embryonic stage 5, RNA in situ); (embryonic stage 3, RNA in situ); 10 more
- CSN4: (embryonic stage 16, RNA in situ); (embryonic cycle 7, RNA in situ); 20 more
- Idgf4: (embryonic stage 8, RNA in situ); (embryonic stage 6, RNA in situ); 12 more
- Cdc5: (embryonic stage 6, RNA in situ); (embryonic cycle 6, RNA in situ); 20 more
- Regnase-1: (embryonic cycle 3, RNA in situ); (embryonic cycle 4, RNA in situ); 10 more
- Dic4: (pupal stage, RT-PCR) PMID:21130726
- Reg-14: (embryonic stage 17, northern) PMID:8749395
- CG6418: (embryonic stage 3, RNA in situ); (embryonic stage 7, RNA in situ); 14 more
- Boh1: (embryonic stage 7, RNA in situ); (embryonic stage 11, RNA in situ); 16 more
- CG33298 (uncharacterized protein): (embryonic cycle 5, RNA in situ); (embryonic cycle 7, RNA in situ); 7 more
- Ndc1: (embryonic cycle 7, RNA in situ); (embryonic stage 6, RNA in situ); 14 more
- alphaCOP: (embryonic stage 2, RNA in situ); (embryonic cycle 5, RNA in situ); 20 more
- CG42699: (embryonic stage 12, RNA in situ); (embryonic stage 8, RNA in situ); 20 more
- Rae1: (embryonic stage 4, RNA in situ); (embryonic cycle 5, RNA in situ); 10 more
- cmb: (embryonic stage 7, RNA in situ); (embryonic cycle 4, RNA in situ); 16 more
- mEFG1: (embryonic cycle 3, RNA in situ); (embryonic stage 2, RNA in situ); 16 more
- gus: (embryonic stage 2, RNA in situ); (embryonic stage 3, RNA in situ); 20 more
- htt: (pupal stage P7, northern) PMID:10441347; (third instar larval stage L1, northern) PMID:10441347; 43 more
- HLH3B: (embryonic cycle 6, RNA in situ); (embryonic stage 16, RNA in situ); 14 more
- CG17159: (embryonic stage 5, RNA in situ); (embryonic stage 3, RNA in situ); 10 more
- fest: (adult stage, RT-PCR) PMID:26443637
- mxt: (embryonic stage 3, RNA in situ); (embryonic stage 2, RNA in situ); 7 more
- Lcp2 (Larval cuticle protein 2): (wandering third instar larval stage, northern) PMID:6168386
- Mhc: (embryonic cycle 8, western) PMID:10477301; (embryonic stage 16, northern) PMID:3083414; 18 more
- Hsdl2: (embryonic cycle 4, RNA in situ); (embryonic stage 9, RNA in situ); 14 more
